Set: coronary heart disease
Species: Homo sapiens
Database: Harmonizome dataset GAD Gene-Disease Associations
Description: An artery disease that is characterized by plaque building up along the inner walls of the arteries of the heart resulting in a narrowing of the arteries and a reduced blood supply to the cardiac muscles. (Human Disease Ontology, DOID_3393)
Set type: disease
Association: gene-disease associations curated from genetic association studies
Measurement: genetic association by data aggregation from genome-wide association and other genetic association studies

Genes (46):
- ABCA1 (ATP binding cassette subfamily A member 1)
- ACE (angiotensin I converting enzyme)
- ADRB1 (adrenoceptor beta 1)
- ADRB2 (adrenoceptor beta 2)
- AGT (angiotensinogen)
- AGTR1 (angiotensin II receptor type 1)
- APOA1 (apolipoprotein A1)
- APOA4 (apolipoprotein A4)
- APOA5 (apolipoprotein A5)
- APOB (apolipoprotein B)
- APOC2 (apolipoprotein C2)
- APOC4 (apolipoprotein C4)
- APOE (apolipoprotein E)
- CCR5 (C-C motif chemokine receptor 5)
- CDKN2A (cyclin dependent kinase inhibitor 2A)
- CDKN2B (cyclin dependent kinase inhibitor 2B)
- CRP (C-reactive protein)
- CYBA (cytochrome b-245 alpha chain)
- CYP11B2 (cytochrome P450 family 11 subfamily B member 2)
- F12 (coagulation factor XII)
- F13A1 (coagulation factor XIII A chain)
- F2R (coagulation factor II thrombin receptor)
- F5 (coagulation factor V)
- F7 (coagulation factor VII)
- GP1BA (glycoprotein Ib platelet subunit alpha)
- HFE (homeostatic iron regulator)
- HP (haptoglobin)
- IL1B (interleukin 1 beta)
- IL6 (interleukin 6)
- IRS1 (insulin receptor substrate 1)
- ITGA2 (integrin subunit alpha 2)
- ITGA2B (integrin subunit alpha 2b)
- LDLR (low density lipoprotein receptor)
- LIPC (lipase C, hepatic type)
- LPL (lipoprotein lipase)
- MMP1 (matrix metallopeptidase 1)
- MTHFR (methylenetetrahydrofolate reductase)
- NECTIN2 (nectin cell adhesion molecule 2)
- NOS3 (nitric oxide synthase 3)
- PON1 (paraoxonase 1)
- PPARA (peroxisome proliferator activated receptor alpha)
- PPARD (peroxisome proliferator activated receptor delta)
- SERPINE1 (serpin family E member 1)
- THBD (thrombomodulin)
- TNF (tumor necrosis factor)
- VWF (von Willebrand factor)
